Organism: Homo sapiens
Source: Gene Ontology annotations
Aspect: biological process
Evidence codes: IBA biological aspect of ancestor; IDA direct assay; IEA electronic annotation; IMP mutant phenotype; ISS sequence or structural similarity; NAS non-traceable author statement; TAS traceable author statement

Genes annotated directly (42):
- HRG (histidine rich glycoprotein): involved in, IDA PMID:14744774
- DEFB118 (defensin beta 118): involved in, IDA PMID:33224970
- MIR9-1 (microRNA 9-1): involved in, ISS (occurs in calvarial osteoblast)
- PLXNB2 (plexin B2): involved in, IBA
- ACVRL1 (activin A receptor like type 1): involved in, IMP PMID:12453878
- RASA1 (RAS p21 protein activator 1): involved in, IDA PMID:8344248
- DACT2 (dishevelled binding antagonist of beta catenin 2): involved in, ISS; IEA
- MIR675 (microRNA 675): involved in, ISS (occurs in calvarial osteoblast)
- PLXNB1 (plexin B1): involved in, IDA PMID:15218527; IBA; IEA
- ADAM22 (ADAM metallopeptidase domain 22): involved in, NAS PMID:9693107
- SPN (sialophorin): involved in, TAS PMID:10753822
- LPXN (leupaxin): involved in, IDA PMID:20543562
- RND1 (Rho family GTPase 1): involved in, IDA PMID:9531558
- FBLN1 (fibulin 1): involved in, IDA (has input FN1) PMID:11792823
- MIR10A (microRNA 10a): involved in, IDA PMID:22996586
- CDH13 (cadherin 13): involved in, IDA PMID:14729458
- ARHGDIG (Rho GDP dissociation inhibitor gamma): involved in, TAS PMID:9113980
- SEMA4D (semaphorin 4D): involved in, IDA PMID:15218527
- PODXL (podocalyxin like): involved in, ISS
- ADAM10 (ADAM metallopeptidase domain 10): involved in, IDA PMID:12714508; NAS PMID:8694785
- SIPA1 (signal-induced proliferation-associated 1): involved in, NAS PMID:10373454
- RIPOR2 (RHO family interacting cell polarization regulator 2): involved in, IMP PMID:23241886; ISS
- KNG1 (kininogen 1): involved in, IDA PMID:11970955; IBA; IEA
- EPHA4 (EPH receptor A4): involved in, IMP (part of negative regulation of epithelial to mesenchymal transition) PMID:29093007
- DSCAM: involved in, ISS; IEA
- ADAMDEC1 (ADAM like decysin 1): involved in, NAS PMID:9271581
- SEMA5A (semaphorin 5A): involved in, ISS
- ERBB3 (erb-b2 receptor tyrosine kinase 3): involved in, IDA PMID:7556068
- CD164 (CD164 molecule): involved in, NAS PMID:10878358
- PDE3B (phosphodiesterase 3B): involved in, IMP PMID:17884339
- PLXND1 (plexin D1): involved in, IBA
- EPHB2 (EPH receptor B2): involved in, IMP PMID:23835497
- PLXNB3 (plexin B3): involved in, IDA PMID:15218527; IBA; IEA
- CBLL1 (Cbl proto-oncogene like 1): involved in, ISS
- PLXNC1 (plexin C1): involved in, IBA
- MDK (midkine): involved in, ISS; IEA
- MIR138-1 (microRNA 138-1): involved in, ISS (occurs in calvarial osteoblast)
- LOC283683 (uncharacterized LOC283683): involved in, IDA PMID:36736696
- TGFBI (transforming growth factor beta induced): involved in, TAS PMID:8024701
- MIA3 (MIA SH3 domain ER export factor 3): involved in, IDA PMID:17726152
- ANGPT1 (angiopoietin 1): involved in, IDA PMID:19674970
- DUSP1 (dual specificity phosphatase 1): involved in, IMP (part of cellular response to chemokine; occurs in monocyte) PMID:22991462

Genes annotated directly: involved in, IEA (4):
CFL1, DUSP22, LAMB1, MMP2

Further genes annotated to more specific terms (249):
ABCA12, ACER2, ACTN4, ADAM15, ADAMTS18, ADIPOQ, ADTRP, AJAP1, AKNA, AKT1, ALOX12, ANXA1, AP1AR, APOA1, APOD, ARG1, ARG2, ARHGAP6, ASCL2, ASS1, B4GALNT2, BMP2, BMP4, BMP6, BTLA,
BTN2A2, C1QTNF1, CAPN2, CASK, CBFB, CBL, CBLB, CCL21, CCL25, CCL28, CD274, CD300A, CD69, CD9, CDH1, CDKN2A, CDSN, CEACAM1, CEBPB, CLASP2, CORO1C, CORO2B, CR1, CRTAM, CSK,
CTLA4, CTSG, CUL5, CX3CL1, CXCL12, CYP1B1, DAPL1, DLC1, DLG5, DMTN, DUSP3, EFNA1, EFNA5, EPCAM, EPHA2, FAM107A, FGL1, FOXJ1, FOXP3, FXYD5, FYN, FZD4, FZD7, GBP1, GCNT2,
GDPD2, GLI3, GLMN, GNRH1, GPNMB, GTPBP4, HAVCR2, HFE, HLA-DRB1, HLA-E, HLA-G, HMGB1, HOXA7, IFNA2, IFNB1, IFNL1, IHH, IL10, IL1RN, IL2, IL4I1, ILDR2, IRF1, ITGB1BP1, JAG1,
JAK2, JAK3, JAM3, KANK1, KLF4, LAG3, LAPTM5, LAX1, LGALS1, LGALS3, LGALS9, LGALS9B, LGALS9C, LILRB1, LILRB2, LILRB4, LOXL3, MAD2L2, MAP2K1, MAP2K5, MAP4K4, MAPK7, MELTF, METTL3, MIR125A,
MIR141, MIR146A, MIR181C, MIR183, MIR192, MIR21, MIR221, MIR222, MIR27A, MIR29C, MIR30B, MIR31, MIR503, MIR92A1, MIR939, MIRLET7E, MIRLET7G, MMP12, MMP14, MUC1, MUC21, MYADM, MYOC, NEXMIF, NF2,
NOTCH1, NOTCH4, PAG1, PDCD1, PDCD1LG2, PHLDB2, PLA2G2A, PLA2G2D, PLA2G2F, PLA2G5, PLET1, PLG, POSTN, PPARA, PPM1F, PRKAR1A, PRKCD, PRKG1, PRNP, PSMA1, PSMA2, PSMA3, PSMA4, PSMA5, PSMA6,
PSMA7, PSMB1, PSMB10, PSMB2, PSMB3, PSMB4, PSMB8, PSMB9, PTEN, PTK2, PTPN1, PTPN11, PTPN2, PTPN22, PTPRC, PTPRO, RAB40C, RAG2, RC3H1, RC3H2, RCC2, RGCC, RHOA, RNF7, RUNX1,
RUNX3, SCRIB, SDC4, SEMA3E, SEMA6A, SERPINE1, SERPINE2, SH2B3, SLC4A2, SMAD7, SNAI2, SOCS1, SOCS5, SPI1, SPINT2, SPOCK1, SPRY4, SRC, STAT5A, SWAP70, TACSTD2, TARM1, TBCD, TBX21, TGFB1,
THBS1, TIGIT, TIPE2, TMEM131L, TMX1, TNFRSF14, TNFRSF21, TNFSF18, TNFSF4, TRPV4, TWSG1, UFL1, VEGFA, VSIG4, VSIR, VTCN1, WNK1, WNT1, XCL1, YTHDF2, ZBTB7B, ZC3H12A, ZC3H8, ZNF703

GO term: negative regulation of cell adhesion
Any process that stops, prevents, or reduces the frequency, rate or extent of cell adhesion.
Identifier: GO:0007162
Synonyms: down regulation of cell adhesion; down-regulation of cell adhesion; downregulation of cell adhesion
Parent terms: is a regulation of cell adhesion; is a negative regulation of cellular process
Regulates: negatively regulates cell adhesion
Child terms with annotated genes: negative regulation of cell adhesion involved in substrate-bound cell migration (2); negative regulation of cell-substrate adhesion (66); negative regulation of cell-cell adhesion (191); negative regulation of cell adhesion mediated by integrin (15); negative regulation of cell adhesion involved in sprouting angiogenesis (1)
